Organism: Homo sapiens
Source: Enrichr library PFOCR Pathways 2023
Set type: genes read from a pathway figure of a published paper
Resource: https://pfocr.wikipathways.org/

Genes (13):
- IL1R1 (interleukin 1 receptor type 1)
- IRAK1 (interleukin 1 receptor associated kinase 1)
- IRAK4 (interleukin 1 receptor associated kinase 4)
- MYD88 (MYD88 innate immune signal transduction adaptor)
- TAB1 (TGF-beta activated kinase 1 (MAP3K7) binding protein 1)
- TAB2 (TGF-beta activated kinase 1 (MAP3K7) binding protein 2)
- TAB3 (TGF-beta activated kinase 1 (MAP3K7) binding protein 3)
- TANK (TRAF family member associated NFKB activator)
- TBK1 (TANK binding kinase 1)
- TIRAP (TIR domain containing adaptor protein)
- TLR2 (toll like receptor 2)
- TOLLIP (toll interacting protein)
- TRAF6 (TNF receptor associated factor 6)

Set: PMC3119514 F3
Study: PMC3119514
